# hyperphosphatasia with impaired intellectual development syndrome 4

Organism: Saccharomyces cerevisiae S288C
Source: Alliance of Genome Resources disease annotations
Evidence codes: IEA electronic annotation

A hyperphosphatasia with impaired intellectual development syndrome that has material basis in homozygous or compound heterozygous mutation in the PGAP3 gene on chromosome 17q12.

Associated genes (1):
- PER1 (Per1p): implicated via orthology, IEA based on PGAP3 (Hsa)

Identifier: DOID:0070436
Synonyms: glycosylphosphatidylinositol biosynthesis defect 10; glycosylphosphatidylinositol biosynthesis defect 62; GPIBD10; GPIBD62; HPMRS4; HYPERPHOSPHATASIA WITH INTELLECTUAL DISABILITY SYNDROME 4
Parent terms: is a hyperphosphatasia with impaired intellectual development syndrome; is a Glycosylphosphatidylinositol Deficiency
